Transcription factor: SIRT1 (sirtuin 1) (part 2 of 2)
Species: Homo sapiens
Database: TFLink, small- and large-scale evidence

Targets, continued:
MIGA2, MINAR2, MINDY1, MINK1, MIOX, MIP, MIR9-1HG, MIS18BP1, MISFA, MISP, MKNK1, MKNK2, MKRN3, MLF2, MLH1, MLLT10, MLLT3, MLLT6, MLPH, MLST8, MLXIP, MLXIPL, MLYCD, MMAA, MMACHC,
MMP11, MMP14, MMP16, MMP17, MMP24OS, MMP25, MMP28, MMP9, MMRN2, MNDA, MNMIP1, MNT, MOB2, MOB3C, MOBP, MOG, MOGAT2, MOK, MON1B, MORC2, MORF4L1, MORN1, MORN5, MOSMO, MOXD1,
MPC1L, MPC2, MPHOSPH10, MPHOSPH8, MPHOSPH9, MPI, MPL, MPND, MPO, MPP7, MPPE1, MPPED2, MPRIP, MPV17, MPZ, MRC2, MROH1, MROH5, MROH7, MRPL11, MRPL2, MRPL21, MRPL24, MRPL43, MRPL46,
MRPL49, MRPL51, MRPL52, MRPL53, MRPS14, MRPS15, MRPS18A, MRPS2, MRPS27, MRPS31, MRPS5, MRPS6, MRPS9, MRTFA, MRTFB, MS4A18, MSANTD4, MSH3, MSH5, MSH6, MSI1, MSI2, MSL2, MSRB2, MST1,
MST1R, MSTO1, MT-ATP6, MT-CO1, MT-CO3, MT-CYB, MT-ND3, MT-ND6, MT4, MTA1, MTA2, MTARC2, MTCH1, MTCL1, MTDH, MTERF2, MTERF3, MTFR1L, MTHFD1, MTHFR, MTHFS, MTHFSD, MTMR1, MTMR11, MTMR12,
MTMR3, MTMR4, MTMR7, MTNAP1, MTSS1, MTSS2, MTX1, MUC1, MUC13, MUC16, MUC17, MUC20, MUC3A, MUC4, MUC5B, MUC6, MUCL3, MUS81, MVD, MVK, MVP, MXD1, MXD4, MXI1, MXRA7,
MXRA8, MYBBP1A, MYBPH, MYC, MYCBP2, MYCBPAP, MYCL, MYD88, MYEOV, MYH10, MYH11, MYH14, MYH3, MYH6, MYH7, MYH7B, MYL11, MYL2, MYL3, MYL4, MYL5, MYL6, MYL6B, MYLK, MYLK2,
MYO10, MYO15A, MYO15B, MYO18A, MYO18B, MYO19, MYO1B, MYO1C, MYO1E, MYO1F, MYO5B, MYO5C, MYO7A, MYO7B, MYO9B, MYOCD, MYOD1, MYOF, MYOG, MYOM2, MYOM3, MYOZ3, MYRF, MYSM1, MYT1,
MYT1L, MYZAP, MZB1, MZF1, MZT2B, N4BP2, NAA30, NAA38, NAA40, NAA60, NAALADL2, NAB2, NABP2, NACA, NACAD, NACC2, NADK, NADK2, NAGK, NAGPA, NAGS, NAIF1, NANOS2, NANOS3, NANS,
NAP1L3, NAP1L5, NAPA, NAPRT, NAPSA, NARF, NARS2, NAT14, NAT16, NAT8, NAT9, NAV1, NAV2, NAXE, NBEAL2, NBL1, NBN, NBPF1, NCAM1, NCAM2, NCAN, NCAPD2, NCAPG2, NCBP3, NCCRP1,
NCDN, NCF4, NCK1, NCK2, NCKAP5L, NCKIPSD, NCMAP, NCOA2, NCOR2, NCR2, NCS1, NCSTN, NDE1, NDRG1, NDRG2, NDRG4, NDST1, NDUFA12, NDUFA2, NDUFA3, NDUFA8, NDUFAF5, NDUFB11, NDUFB2, NDUFB3,
NDUFB8, NDUFS2, NDUFS3, NDUFS7, NDUFS8, NDUFV1, NEB, NECAB2, NECAB3, NECAP1, NECTIN1, NECTIN2, NECTIN3, NECTIN4, NEDD4, NEDD4L, NEDD8, NEDD8-MDP1, NEFH, NEFL, NEFM, NEIL1, NEK1, NEK3, NEK8,
NELFCD, NELL1, NEMP1, NEURL1, NEURL4, NEUROD1, NEUROD2, NFASC, NFATC1, NFATC2, NFATC4, NFE2L1, NFIC, NFIX, NFKB2, NFKBIB, NFKBID, NFKBIE, NFX1, NFYC, NGB, NGEF, NGFR, NHERF1, NHERF2,
NHLRC3, NHSL2, NIBAN2, NIF3L1, NIFK, NIN, NINJ1, NIP7, NIPAL2, NIPAL3, NIPSNAP2, NISCH, NIT1, NKAIN3, NKAPL, NKD2, NKG7, NKPD1, NKX2-2, NKX6-3, NLGN1, NLGN2, NLRC3, NLRC5, NLRP1,
NLRP10, NLRP14, NLRX1, NMD3, NME2, NME9, NMRAL1, NMRK1, NMUR1, NMUR2, NOC4L, NOD2, NODAL, NOG, NOL3, NOM1, NOMO2, NONO, NOP16, NOP2, NOP53, NOP56, NOS1AP, NOS3, NOTCH1,
NOTCH3, NOTCH4, NOVA2, NOXO1, NPAS1, NPAS2, NPAS4, NPB, NPDC1, NPEPL1, NPHP3, NPHP4, NPHS1, NPIPB2, NPLOC4, NPM1, NPM2, NPPA, NPR1, NPR2, NPR3, NPRL2, NPTX1, NPTXR, NPW,
NPY, NQO1, NQO2, NR0B2, NR1H2, NR1H3, NR1I2, NR2E3, NR2F2, NR4A1, NR4A3, NRBF2, NRBP1, NRBP2, NREP, NRG2, NRGN, NRIP1, NRL, NRN1, NRP1, NRP2, NRSN2, NRXN1, NRXN2,
NRXN3, NSD1, NSD2, NSD3, NSG1, NSG2, NSL1, NSMAF, NSRP1, NSUN2, NSUN4, NT5C2, NT5DC2, NT5DC4, NTAQ1, NTF3, NTF4, NTN1, NTRK1, NTRK3, NUAK1, NUAK2, NUB1, NUBP2, NUCLEOLIN,
NUDC, NUDT10, NUDT13, NUDT14, NUDT21, NUDT22, NUDT5, NUDT9, NUMA1, NUMB, NUP133, NUP155, NUP205, NUP214, NUP62, NUP85, NUP93, NUP98, NUTM1, NWD2, NXF1, NXN, NXNL2, NXPH2, NXPH4,
NYAP1, NYNRIN, OAT, OAZ1, OAZ2, OBP2B, OBSCN, OBSL1, OCEL1, ODAD1, ODAD2, ODAD3, ODF2L, ODF4, OGA, OGDHL, OGFOD1, OGFOD3, OGFR, OGG1, OLAH, OLFM1, OLFM2, OLFML2B, OLFML3,
OLIG2, OMA1, OMP, ONECUT1, ONECUT3, OOEP, OPA3, OPALIN, OPLAH, OPN3, OPRD1, OPRK1, OPRM1, OR10H1, OR10H2, OR10H4, OR1N2, OR2A14, OR2A7, OR2B11, OR2M7, OR4D2, OR51H1, OR6V1, OR7G3,
OR8A1, OR8B4, ORAI2, ORMDL2, ORMDL3, OSBPL10, OSBPL11, OSBPL2, OSBPL5, OSBPL7, OSCAR, OSCP1, OSER1, OSGIN1, OSM, OSR2, OSTF1, OTOA, OTOF, OTOG, OTOP1, OTOS, OXLD1, OXNAD1, OXR1,
OXTR, P2RX4, P2RX5, P2RX6, P2RY2, P2RY6, P3H1, P3H3, P4HA2, PA2G4, PABIR2, PABIR3, PABPC1L, PABPC4, PABPC4L, PABPN1L, PACC1, PACS1, PACS2, PACSIN1, PACSIN2, PADI1, PADI2, PADI4, PAEP,
PAF1, PAFAH1B1, PAFAH2, PAG1, PAGR1, PAIP2, PAK2, PAK3, PAK4, PAK5, PAK6, PALM, PALM2AKAP2, PALM3, PAM, PAMR1, PAN2, PANK2, PANK3, PAPLN, PAPOLB, PAPPA, PAQR3, PARM1, PARN,
PARP10, PARP2, PARP3, PARVA, PARVG, PASK, PATE4, PATJ, PATL2, PAX1, PAX2, PAX5, PAX6, PAX8, PBX1, PBX2, PBX4, PC, PCBD1, PCBP3, PCBP4, PCDH1, PCDH12, PCDH15, PCDH7,
PCDH8, PCDHB3, PCDHGC4, PCED1A, PCF11, PCGF1, PCGF2, PCGF3, PCK2, PCLAF, PCLO, PCMTD1, PCNT, PCNX2, PCNX3, PCOLCE, PCP4, PCP4L1, PCSK4, PCSK6, PCSK7, PCYOX1L, PCYT2, PDAP1, PDCD1,
PDCD11, PDCD2L, PDE11A, PDE1B, PDE2A, PDE4A, PDE4B, PDE4C, PDE4D, PDE6B, PDE6G, PDE7B, PDGFD, PDIA2, PDIA4, PDIA6, PDK2, PDLIM1, PDLIM2, PDLIM7, PDP1, PDP2, PDPR, PDXDC1, PDXK,
PDYN, PDZD8, PDZK1IP1, PDZRN3, PEA15, PEAK1, PEAK3, PEAR1, PEBP1, PEG10, PELI2, PELI3, PELP1, PEMT, PEPD, PER1, PERM1, PES1, PET100, PEX1, PEX13, PEX16, PEX2, PEX5, PFAS,
PFDN6, PFKFB1, PFKFB3, PFKFB4, PFKL, PFKM, PGAM2, PGAP2, PGBD3, PGBD5, PGC, PGCKA1, PGF, PGLS, PGLYRP2, PGR, PGRMC2, PHACTR1, PHACTR2, PHAF1, PHB2, PHC1, PHC2, PHETA2, PHF1,
PHF11, PHF12, PHF14, PHF19, PHF2, PHF21A, PHF21B, PHF23, PHF24, PHF7, PHKG2, PHLDA3, PHLDB1, PHLDB3, PHOSPHO1, PHOX2A, PHYHD1, PHYHIP, PHYHIPL, PHYKPL, PIAS1, PIAS2, PIAS3, PIAS4, PICK1,
PIDD1, PIERCE1, PIEZO1, PIEZO2, PIF1, PIGF, PIGG, PIGL, PIGO, PIGP, PIGQ, PIGR, PIGS, PIGT, PIGV, PIGZ, PIH1D1, PIK3AP1, PIK3C2B, PIK3CA, PIK3CB, PIK3CD, PIK3R1, PIK3R3, PIK3R5,
PILRB, PIMREG, PINLYP, PIP4K2C, PIP4P1, PIP5K1A, PIP5K1C, PIPOX, PISD, PITPNB, PITPNM1, PITRM1, PITX2, PIWIL1, PIWIL3, PJA1, PKD1, PKD1L2, PKD2L1, PKDCC, PKIB, PKM, PKN1, PKN2, PKN3,
PKNOX2, PKP1, PKP4, PLA2G12B, PLA2G15, PLA2G2A, PLA2G2E, PLA2G4B, PLA2G4C, PLA2G4E, PLA2G4F, PLA2G6, PLAAT4, PLAT, PLAU, PLAUR, PLB1, PLCB1, PLCB2, PLCB3, PLCD3, PLCD4, PLCG1, PLCG2, PLCH1,
PLCH2, PLD2, PLD3, PLD5, PLD6, PLEC, PLEKHA4, PLEKHA5, PLEKHA6, PLEKHA7, PLEKHB1, PLEKHF1, PLEKHG2, PLEKHG3, PLEKHG4, PLEKHG4B, PLEKHG6, PLEKHH1, PLEKHH3, PLEKHJ1, PLEKHM2, PLEKHN1, PLEKHO2, PLIN3, PLIN5,
PLK1, PLK2, PLK3, PLK5, PLOD1, PLOD3, PLP1, PLPP2, PLPP4, PLPPR1, PLPPR2, PLPPR4, PLSCR2, PLTP, PLXDC1, PLXNA2, PLXNA3, PLXNA4, PLXNB1, PLXNB2, PLXNB3, PLXNC1, PLXND1, PM20D1, PMEL,
PML, PMM1, PMPCA, PNCK, PNKD, PNKP, PNLDC1, PNMA2, PNMA5, PNP, PNPLA3, PNPLA6, PNPLA8, PNPO, PNRC1, PODNL1, PODXL, POFUT1, POFUT2, POGLUT2, POGLUT3, POGZ, POLA2, POLB, POLD1,
POLD2, POLD4, POLDIP3, POLE, POLG, POLH, POLK, POLM, POLR1C, POLR1E, POLR1G, POLR2A, POLR2H, POLR2I, POLR2M, POLR3D, POLR3E, POLR3F, POLR3K, POLRMT, POMGNT1, POMT2, POP1, POP4, POR,
POU2AF1, POU2AF3, POU2F2, POU2F3, POU5F1, POU6F1, PP2D1, PPAN, PPARG, PPCDC, PPCS, PPEF2, PPFIA3, PPFIA4, PPFIBP2, PPHLN1, PPIE, PPIL2, PPIL6, PPIP5K2, PPM1B, PPM1F, PPM1G, PPM1M, PPM1N,
PPME1, PPOX, PPP1CA, PPP1R10, PPP1R11, PPP1R12C, PPP1R13B, PPP1R13L, PPP1R14B, PPP1R14C, PPP1R16A, PPP1R17, PPP1R18, PPP1R1A, PPP1R1B, PPP1R27, PPP1R37, PPP1R3F, PPP1R9B, PPP2CA, PPP2R1A, PPP2R1B, PPP2R2B, PPP2R5B, PPP2R5C,
PPP2R5D, PPP2R5E, PPP3CA, PPP3R1, PPP3R2, PPP4R4, PPP5C, PPP5D1P, PPP6R1, PPP6R2, PPRC1, PPT2, PRAC1, PRAC2, PRAG1, PRAM1, PRAP1, PRCC, PRCD, PRCP, PRDM10, PRDM11, PRDM12, PRDM13, PRDM15,
PRDM6, PRDM8, PRDX3, PRDX4, PRDX5, PREB, PRICKLE3, PRICKLE4, PRIMA1, PRKACA, PRKACB, PRKAG2, PRKAR1A, PRKAR1B, PRKCA, PRKCD, PRKCE, PRKCG, PRKCSH, PRKCZ, PRKD2, PRLHR, PRMT1, PRMT2, PRMT5,
PRMT7, PRMT8, PROC, PROCA1, PROCR, PRODH2, PROK2, PROKR2, PROM2, PROP1, PROSER1, PROSER3, PROX1, PROZ, PRPF19, PRPF31, PRPF40A, PRPF40B, PRPF8, PRPH, PRPSAP1, PRPSAP2, PRR12, PRR14, PRR29,
PRR5, PRR5-ARHGAP8, PRR5L, PRR7, PRRC2A, PRRC2B, PRRG3, PRRT1, PRRT2, PRRX1, PRSS16, PRSS21, PRSS22, PRSS23, PRSS27, PRSS3, PRSS33, PRSS35, PRSS36, PRSS38, PRSS45P, PRSS51, PRSS55, PRSS56, PRTG,
PRUNE2, PRX, PRXL2A, PRXL2B, PSD, PSD4, PSEN1, PSENEN, PSG11, PSG2, PSG3, PSG5, PSG6, PSG8, PSMA5, PSMB10, PSMB4, PSMB5, PSMB6, PSMB7, PSMC5, PSMD11, PSMD13, PSMD2, PSMD3,
PSMD4, PSMD9, PSME1, PSME2, PSMF1, PSMG2, PSORS1C2, PSTPIP1, PTAFR, PTCD2, PTCH1, PTDSS2, PTGER1, PTGES2, PTGES3, PTGES3L, PTGFRN, PTGIR, PTGIS, PTGR2, PTGS1, PTH1R, PTH2, PTK2, PTK2B,
PTK7, PTMS, PTN, PTOV1, PTP4A2, PTP4A3, PTPA, PTPN13, PTPN18, PTPN5, PTPN6, PTPN7, PTPRA, PTPRB, PTPRE, PTPRF, PTPRH, PTPRN, PTPRS, PTPRU, PTX3, PUF60, PUM2, PURA, PUS1,
PUS10, PVALB, PWP1, PWWP2A, PWWP3A, PXMP2, PXN, PXYLP1, PYCR3, PYROXD2, PYY, QARS1, QPCTL, QPRT, QRFP, QRICH1, QRICH2, QSOX1, QTGAL, QTRT1, R3HCC1, R3HDM4, R3HDML, RAB11A, RAB11FIP3,
RAB11FIP4, RAB11FIP5, RAB13, RAB14, RAB15, RAB17, RAB19, RAB1A, RAB25, RAB26, RAB2A, RAB2B, RAB30, RAB33B, RAB35, RAB36, RAB37, RAB39A, RAB3B, RAB3IL1, RAB40B, RAB41, RAB43, RAB4B, RAB5A,
RAB5B, RAB5C, RAB7B, RAB8A, RAB8B, RABAC1, RABEP1, RABEP2, RABGAP1L, RABGGTA, RABGGTB, RABL3, RABL6, RAC2, RAD21L1, RAD23A, RAD23B, RAD51B, RAD54L, RAD9A, RAE1, RAET1G, RAF1, RAI2, RALB,
RALGAPA2, RALGDS, RALGPS1, RALY, RAMAC, RAMP2, RAMP3, RAN, RANBP1, RANBP17, RANBP3, RAP1GAP2, RAP1GDS1, RAPGEF1, RAPGEF3, RAPGEF5, RAPGEFL1, RAPSN, RARA, RARG, RASA1, RASAL2, RASAL3, RASGEF1A, RASGRF1,
RASGRF2, RASGRP2, RASIP1, RASL10A, RASSF4, RASSF7, RAVER1, RBBP6, RBCK1, RBFOX1, RBFOX3, RBIS, RBKS, RBM11, RBM19, RBM23, RBM33, RBM6, RBMS3, RBMXL1, RBP1, RBP5, RBPMS, RBPMS2, RBSN,
RCAN1, RCAN3, RCC1, RCC2, RCL1, RCN3, RCSD1, RCVRN, RDH12, REC8, RECQL5, REEP2, REEP3, REEP6, RELA, RELL1, RELT, RERE, RETREG2, RETSAT, REX1BD, REXO1, REXO2, RFC1, RFC5,
RFPL2, RFPL3, RFT1, RFTN1, RFX2, RFX4, RFX5, RGL2, RGL3, RGR, RGS10, RGS12, RGS14, RGS3, RGS7BP, RGS8, RGS9, RHBDD2, RHBDF1, RHBDF2, RHBG, RHEB, RHEX, RHOA, RHOBTB2,
RHOBTB3, RHOC, RHOG, RHOH, RHOQ, RHOT2, RICTOR, RIDA, RIF1, RIMBP2, RIMBP3, RIMS1, RIMS3, RIN3, RING1, RINL, RIPK3, RIPOR1, RIPPLY1, RLBP1, RMDN1, RMDN3, RMI2, RMND1, RNASEH2A,
RNASEK, RNASEK-C17orf49, RNASET2, RND1, RND3, RNF103, RNF112, RNF123, RNF126, RNF13, RNF130, RNF135, RNF151, RNF167, RNF182, RNF207, RNF212, RNF213, RNF215, RNF220, RNF222, RNF223, RNF227, RNF24, RNF25,
RNF31, RNF34, RNF4, RNF40, RNF41, RNF43, RNFT2, RNH1, RNPEP, RNPS1, RO60, ROBO2, ROBO3, ROBO4, RORC, RPA1, RPAP1, RPAP3, RPH3A, RPH3AL, RPL18A, RPL22, RPL24, RPL26, RPL28,
RPL29, RPL3, RPL30, RPL38, RPL4, RPL6, RPL8, RPP21, RPP40, RPS10, RPS13, RPS14, RPS15A, RPS16, RPS21, RPS25, RPS28, RPS6KA1, RPS6KA2, RPS6KB2, RPS6KL1, RPTOR, RPUSD3, RPUSD4, RRAD,
RRAGC, RRBP1, RREB1, RRP1, RRP12, RRP7A, RRP8, RSF1, RSKR, RSPH1, RSPH14, RSPO2, RSPO4, RSU1, RTEL1, RTEL1-TNFRSF6B, RTKN, RTL5, RTN2, RTN4, RTN4R, RUBCNL, RUFY3, RUFY4, RUNDC3A,
RUNX1T1, RUSC1, RUSC2, RUVBL2, RYR1, RYR2, S100A10, S100A11, S100A13, S100A16, S100A2, S100A4, S100A5, S100A7A, S100P, S100PBP, SAA2, SAA2-SAA4, SAC3D1, SACK1C, SACK1E, SACK1F, SACK1G, SACK1H, SAMD10,
SAMD11, SAMD12, SAMD13, SAMD14, SAMD15, SAMD3, SAMD4B, SAMM50, SAMTOR, SAP18, SAP25, SAP30BP, SAP30L, SARM1, SARNP, SARS1, SARS2, SATB1, SAXO4, SAXO5, SBDS, SBK3, SBNO2, SBSN, SCAF1,
SCAI, SCAMP4, SCAMP5, SCAP, SCARB1, SCARF1, SCARF2, SCG3, SCG5, SCGB1A1, SCGB1D1, SCGB2B2, SCLY, SCN11A, SCN1B, SCN4A, SCN5A, SCN7A, SCNN1A, SCNN1B, SCRIB, SCRT2, SCUBE1, SCYL1, SDAD1,
SDC1, SDC3, SDCBP, SDCCAG8, SDE2, SDHA, SDHAF1, SDHB, SDHD, SDK1, SDK2, SDR39U1, SDSL, SEBOX, SEC13, SEC14L1, SEC14L2, SEC14L5, SEC16A, SEC16B, SEC23A, SEC23B, SEC23IP, SEC24C, SEC31B,
SEC61A1, SEC63, SECISBP2L, SECTM1, SEL1L, SELE, SELENBP1, SELENOF, SELENOH, SELENOM, SELENOW, SELL, SEMA3B, SEMA3F, SEMA3G, SEMA4A, SEMA4B, SEMA4C, SEMA4D, SEMA4F, SEMA4G, SEMA5B, SEMA6C, SENP2, SENP3,
SENP8, SEPTIN1, SEPTIN12, SEPTIN3, SEPTIN4, SEPTIN5, SEPTIN6, SEPTIN8, SEPTIN9, SERF2, SERGEF, SERHL2, SERINC1, SERINC2, SERINC4, SERP1, SERPINA1, SERPINA3, SERPINA5, SERPINB13, SERPINB5, SERPINB8, SERPINC1, SERPINE2, SERPINF1,
SERPING1, SERPINH1, SERTAD1, SESN2, SET, SETBP1, SETD2, SETDB1, SETX, SEZ6, SEZ6L2, SF1, SF3A2, SF3B3, SF3B6, SFI1, SFTA2, SFTPB, SFTPC, SFXN2, SFXN3, SFXN5, SGCA, SGCE, SGF29,
SGIP1, SGK1, SGK2, SGO2, SGSH, SGSM2, SGSM3, SH2B1, SH2B2, SH2D2A, SH2D3A, SH2D3C, SH2D5, SH2D6, SH3BP1, SH3BP2, SH3BP5L, SH3GL1, SH3GL3, SH3GLB2, SH3KBP1, SH3PXD2A, SH3PXD2B, SH3RF2, SH3TC1,
SH3YL1, SHANK1, SHANK2, SHARPIN, SHC1, SHC2, SHD, SHFL, SHISA4, SHISA5, SHISA7, SHISA9, SHISAL2A, SHKBP1, SHMT2, SHOC2, SHROOM1, SIAE, SIAH1, SIAH2, SIDT1, SIDT2, SIGIRR, SIGLEC1, SIGLEC15,
SIGLEC6, SIGLEC7, SIGLEC8, SIGLEC9, SIGLECL1, SIGMAR1, SIL1, SIM2, SIN3B, SINHCAF, SIPA1, SIPA1L1, SIPA1L2, SIPA1L3, SIRAL1, SIRPA, SIRT2, SIRT7, SIT1, SIX1, SKAP1, SKIC2, SKIC8, SKIDA1, SLAMF8,
SLAMF9, SLC11A1, SLC11A2, SLC12A3, SLC12A4, SLC12A5, SLC12A7, SLC12A8, SLC12A9, SLC13A2, SLC13A3, SLC13A4, SLC13A5, SLC15A3, SLC15A4, SLC16A13, SLC16A3, SLC16A5, SLC16A8, SLC17A6, SLC17A7, SLC18A1, SLC18A3, SLC19A1, SLC1A2,
SLC1A5, SLC1A6, SLC1A7, SLC20A2, SLC22A1, SLC22A11, SLC22A15, SLC22A17, SLC22A2, SLC22A23, SLC22A31, SLC22A5, SLC22A7, SLC22A8, SLC23A1, SLC23A2, SLC23A3, SLC24A4, SLC25A11, SLC25A12, SLC25A29, SLC25A36, SLC25A42, SLC25A44, SLC25A45,
SLC25A48, SLC25A6, SLC26A10P, SLC26A11, SLC26A3, SLC26A4, SLC26A6, SLC26A7, SLC26A9, SLC27A1, SLC27A3, SLC27A5, SLC27A6, SLC28A1, SLC29A1, SLC29A3, SLC29A4, SLC2A10, SLC2A4, SLC2A4RG, SLC2A5, SLC2A8, SLC2A9, SLC30A2, SLC30A3,
SLC30A7, SLC32A1, SLC33A1, SLC34A1, SLC35B1, SLC35B2, SLC35B4, SLC35C1, SLC35F2, SLC35G2, SLC35G6, SLC35H1, SLC36A3, SLC36A4, SLC37A1, SLC37A2, SLC38A1, SLC38A10, SLC38A12, SLC38A2, SLC38A5, SLC38A8, SLC39A1, SLC39A11, SLC39A13,
SLC39A14, SLC39A2, SLC39A3, SLC39A9, SLC3A2, SLC41A2, SLC43A3, SLC44A2, SLC44A4, SLC45A1, SLC45A4, SLC46A1, SLC47A2, SLC49A3, SLC4A1, SLC4A11, SLC4A2, SLC4A3, SLC4A8, SLC51A, SLC5A1, SLC5A10, SLC5A11, SLC5A2, SLC5A4,
SLC5A5, SLC5A6, SLC5A9, SLC61A1, SLC66A1, SLC66A2, SLC66A3, SLC67A1, SLC68A1, SLC6A11, SLC6A12, SLC6A13, SLC6A16, SLC6A17, SLC6A2, SLC6A4, SLC6A8, SLC75A1, SLC7A1, SLC7A10, SLC7A6, SLC7A7, SLC7A8, SLC8A1, SLC8A3,
SLC9A1, SLC9A4, SLC9A5, SLC9A6, SLC9A8, SLC9D1, SLCO2B1, SLCO3A1, SLCO5A1, SLIT1, SLIT2, SLIT3, SLITRK3, SLITRK4, SLITRK5, SLK, SLPI, SLURP1, SLX4, SLX9, SMAD3, SMAD7, SMAP2, SMARCA4, SMARCA5,
SMARCAL1, SMARCD1, SMARCD2, SMARCD3, SMARCE1, SMC1A, SMC5, SMCO2, SMCO4, SMCP, SMDT1, SMG5, SMG6, SMG7, SMG9, SMIM12, SMIM22, SMIM24, SMIM29, SMIM32, SMIM33, SMIM36, SMO, SMOC1, SMOC2,
SMOX, SMPD1, SMPD2, SMPD4, SMTN, SMTNL2, SMURF2, SMYD3, SMYD4, SNAP29, SNAP47, SNAP91, SNAPC2, SNCA, SNCAIP, SNCB, SND1, SNED1, SNF8, SNORC, SNPH, SNRNP200, SNRNP25, SNRPA, SNRPA1,
SNRPB, SNU13, SNX1, SNX11, SNX16, SNX17, SNX25, SNX30, SNX32, SNX9, SOBP, SOCS4, SOD3, SON, SORBS2, SORBS3, SORCS1, SORCS2, SORCS3, SORD, SORT1, SOX13, SOX14, SOX15, SOX2,
SOX6, SP100, SP110, SP5, SP6, SP7, SP8, SPA17, SPACA3, SPACA6, SPACDR, SPAG4, SPAG5, SPAG7, SPAG8, SPAG9, SPARC, SPATA12, SPATA13, SPATA2, SPATA20, SPATA24, SPATA3, SPATA31F1, SPATA33,
SPATA6, SPATC1, SPCS1, SPDL1, SPDYE4, SPECC1, SPEG, SPG7, SPHK1, SPHK2, SPIDR, SPINDOC, SPINT1, SPINT2, SPIRE1, SPMAP2, SPMIP6, SPN, SPNS1, SPNS2, SPOCD1, SPOCK1, SPOCK2, SPON2, SPOP,
SPOPL, SPOUT1, SPPL2B, SPPL3, SPRED2, SPRED3, SPRR2F, SPRR5, SPRTN, SPRYD7, SPSB1, SPSB2, SPSB3, SPTAN1, SPTB, SPTBN2, SPTBN4, SPTBN5, SPTSSB, SPZ1, SQLE, SRC, SRCAP, SRCIN1, SRD5A2,
SREBF2, SRF, SRGAP3, SRL, SRP68, SRRM2, SRRM3, SRRM5, SRRT, SRSF1, SRSF2, SRSF7, SSBP1, SSBP3, SSC5D, SSH1, SSH2, SSPOP, SSR2, SSR4, SSTR3, SSUH2, SSX2IP, ST18, ST3GAL1,
ST3GAL2, ST3GAL3, ST3GAL4, ST3GAL5, ST3GAL6, ST6GALNAC1, ST6GALNAC6, ST7L, ST8SIA1, ST8SIA5, ST8SIA6, STAB1, STAB2, STAC, STAC2, STAC3, STAG2, STAG3, STAMBP, STAP2, STARD10, STARD3, STARD6, STAT1, STAT3,
STAT4, STAT5A, STAT6, STBD1, STIL, STIM1, STIM2, STIMATE, STING1, STK10, STK11IP, STK24, STK32B, STK36, STK40, STKLD1, STMN2, STN1, STOM, STON2, STPG1, STRA6, STRIP1, STRIP2, STRN4,
STT3A, STUM, STX10, STX16, STX16-NPEPL1, STX18, STX1A, STX1B, STX3, STX4, STX5, STXBP2, STXBP3, STYX, STYXL2, SUCLG1, SUCLG2, SUGP1, SUGP2, SULF1, SULF2, SULT1A1, SULT1C2, SULT2B1, SUMF1,
SUN1, SUN2, SUPT16H, SUPT3H, SUPT4H1, SUPT5H, SUPT6H, SUSD1, SUSD4, SUV39H1, SVOPL, SYBU, SYCE1L, SYCE2, SYCE3, SYDE1, SYDE2, SYMPK, SYN2, SYN3, SYNC, SYNCRIP, SYNDIG1L, SYNE3, SYNE4,
SYNGAP1, SYNGR1, SYNPO, SYNPO2L, SYPL1, SYT2, SYT3, SYT5, SYT6, SYT8, SYT9, SYTL1, SZT2, TAB1, TAC1, TAC3, TACC1, TACC2, TACC3, TACR2, TADA2B, TADA3, TAF13, TAF15, TAF1C,
TAF4, TAF6L, TAFA3, TAGLN, TAGLN2, TAGLN3, TAL1, TAMALIN, TAMM41, TANGO2, TANGO6, TAOK2, TAPBPL, TARS2, TARS3, TAT, TATDN3, TAX1BP1, TBATA, TBC1D10A, TBC1D10B, TBC1D10C, TBC1D17, TBC1D22A, TBC1D26,
TBC1D31, TBC1D8, TBC1D9B, TBCB, TBCC, TBCCD1, TBCD, TBKBP1, TBL2, TBX1, TBX19, TBX3, TBX4, TBX5, TBXAS1, TC2N, TCEA2, TCEA3, TCEANC2, TCF12, TCF19, TCF25, TCF3, TCF4, TCF7,
TCF7L2, TCFL5, TCHP, TCL1B, TCN2, TCOF1, TCP10L, TCP11L1, TDP1, TDRD1, TDRD10, TDRD9, TDRKH, TEAD2, TECPR1, TECPR2, TECR, TEDC1, TEDC2, TEF, TEKT2, TEKT5, TEN1, TENM4, TENT4A,
TEP1, TERB1, TERF2, TERT, TESC, TESK1, TESMIN, TET2, TET3, TEX11, TEX2, TEX22, TEX264, TEX51, TEX52, TEX53, TF, TFAP2A, TFAP2C, TFAP4, TFCP2L1, TFDP1, TFDP2, TFDP3, TFE3,
TFEB, TFF2, TFF3, TFIP11, TFR2, TFRC, TGFB1, TGFBI, TGFBR1, TGFBR3L, TGIF1, TGIF2, TGM2, TGM4, THADA, THAP2, THAP4, THAP9, THBS2, THBS3, THEM5, THEM6, THEMIS2, THOC5, THOC6,
THOP1, THRA, THRAP3, THSD4, THTPA, THUMPD3, THY1, TIE1, TIGD1, TIGD3, TIGIT, TIMELESS, TIMM10B, TIMM17A, TIMM29, TIMM44, TIMM50, TIMM8B, TIMMDC1, TIMP4, TINAGL1, TINCR, TIPARP, TIPE1, TIRAP,
TK2, TKT, TKTL2, TLCD1, TLCD2, TLCD3A, TLCD3B, TLDC2, TLE2, TLE3, TLE4, TLK1, TLN1, TLN2, TLR9, TLX1, TLX2, TM7SF2, TM9SF4, TMBIM1, TMC4, TMC6, TMC8, TMCO4, TMED6,
TMEM105, TMEM106A, TMEM106C, TMEM107, TMEM109, TMEM11, TMEM114, TMEM116, TMEM119, TMEM120A, TMEM120B, TMEM121, TMEM123, TMEM125, TMEM126B, TMEM130, TMEM131L, TMEM132A, TMEM132B, TMEM139, TMEM143, TMEM145, TMEM151B, TMEM161A, TMEM163,
TMEM164, TMEM175, TMEM176A, TMEM176B, TMEM178A, TMEM178B, TMEM179, TMEM184A, TMEM184B, TMEM184C, TMEM186, TMEM200A, TMEM201, TMEM203, TMEM204, TMEM208, TMEM217, TMEM222, TMEM234, TMEM248, TMEM25, TMEM253, TMEM256, TMEM256-PLSCR3, TMEM259,
TMEM269, TMEM39A, TMEM40, TMEM44, TMEM45A, TMEM53, TMEM54, TMEM59L, TMEM62, TMEM63A, TMEM63B, TMEM67, TMEM70, TMEM79, TMEM80, TMEM86A, TMEM86B, TMEM87B, TMEM8B, TMEM9, TMEM91, TMEM94, TMEM95, TMIGD2, TMOD1,
TMPRSS12, TMPRSS2, TMPRSS3, TMPRSS4, TMPRSS9, TMTC1, TMTC3, TMTC4, TMUB1, TMUB2, TMX1, TMX2, TMX3, TNF, TNFAIP1, TNFAIP2, TNFRSF10B, TNFRSF11A, TNFRSF12A, TNFRSF13B, TNFRSF13C, TNFRSF14, TNFRSF18, TNFRSF1A, TNFRSF1B,
TNFRSF25, TNFSF12, TNFSF14, TNFSF8, TNIP1, TNIP2, TNK1, TNK2, TNN, TNNC1, TNNI1, TNNI3, TNNT1, TNNT2, TNPO2, TNRC18, TNRC6A, TNS1, TNS2, TNS3, TNXB, TOB1, TOGARAM1, TOGARAM2, TOLLIP,
TOM1, TOM1L1, TOMM40L, TOMM7, TONSL, TOP1MT, TOP3A, TOP3B, TOP6BL, TOR1A, TOR4A, TOX3, TOX4, TP53, TP53AIP1, TP53I11, TP53I13, TP73, TPBGL, TPCN2, TPI1, TPM2, TPM4, TPMT, TPO,
TPP1, TPPP2, TPPP3, TPRG1, TPRG1L, TPRX1, TPSAB1, TPSB2, TPSG1, TPST2, TRAC, TRADD, TRAF2, TRAF3, TRAF3IP2, TRAF3IP3, TRAF4, TRAF7, TRAFD1, TRAJ23, TRAJ24, TRAJ45, TRAK1, TRAP1, TRAPPC10,
TRAPPC12, TRAPPC14, TRAPPC2L, TRAPPC3, TRAPPC4, TRAPPC5, TRAPPC6B, TRAPPC9, TRARG1, TRBJ1-6, TRBV4-1, TRBV4-2, TRBV6-2, TRBV6-7, TRBV7-3, TRBV7-4, TRBV7-6, TRBV7-7, TRBV9, TREH, TREML2, TREML4, TRERF1, TREX1, TRIL,
TRIM10, TRIM17, TRIM2, TRIM28, TRIM29, TRIM3, TRIM35, TRIM39, TRIM41, TRIM44, TRIM46, TRIM47, TRIM5, TRIM52, TRIM56, TRIM62, TRIM66, TRIM7, TRIO, TRIOBP, TRIP10, TRIP12, TRIP13, TRIP6, TRIQK,
TRIT1, TRMT1, TRMT112, TRMT2A, TRMT44, TRMU, TRO, TROAP, TRPC1, TRPC5, TRPC6, TRPM1, TRPM2, TRPM4, TRPM8, TRPT1, TRPV1, TRPV3, TRPV5, TRPV6, TRRAP, TRUB2, TSC2, TSC22D1, TSEN2,
TSFM, TSGA10, TSHR, TSHZ1, TSHZ2, TSKS, TSKU, TSN, TSPAN11, TSPAN15, TSPAN18, TSPAN3, TSPAN31, TSPAN32, TSPAN33, TSPAN4, TSPAN5, TSPAN9, TSPEAR, TSPOAP1, TSPYL2, TSSC4, TSSK2, TSSK3, TSSK4,
TST, TSTD1, TTBK1, TTBK2, TTC16, TTC21A, TTC24, TTC31, TTC34, TTC39A, TTC39C, TTC7A, TTC7B, TTC9, TTF2, TTK, TTLL11, TTLL12, TTLL3, TTLL4, TTLL5, TTLL6, TTLL7, TTLL8, TTYH1,
TTYH2, TTYH3, TUBA1B, TUBA3C, TUBA4A, TUBA8, TUBB2B, TUBD1, TUBG1, TUBGCP2, TUBGCP3, TUBGCP4, TUFM, TULP3, TUT1, TVP23A, TWF2, TWIST1, TWNK, TXNDC5, TXNL4B, TYK2, TYROBP, TYW1, U2AF1L4,
U2AF2, UAP1L1, UBA1, UBA2, UBA52, UBA7, UBAC1, UBALD1, UBAP2L, UBC, UBE2C, UBE2D3, UBE2D4, UBE2E1, UBE2F, UBE2G1, UBE2G2, UBE2H, UBE2I, UBE2K, UBE2L6, UBE2M, UBE2O, UBE2Q1, UBE2QL1,
UBE2V1, UBE2Z, UBE3B, UBE3C, UBE4B, UBIAD1, UBN1, UBQLN1, UBQLN4, UBR4, UBXN10, UBXN6, UCHL5, UCK2, UCKL1, UCMA, UCN2, UCP2, UEVLD, UGDH, UGT3A2, UHMK1, UIMC1, ULK1, ULK3,
UMOD, UMODL1, UNC119B, UNC13A, UNC13B, UNC13D, UNC45A, UNC5B, UNC79, UNC93B1, UNG, UNK, UPB1, UPF1, UPK1A, UPK1B, UQCC3, UQCR11, UQCRC1, UQCRC2, UQCRH, URB1, URI1, UROD, USB1,
USF1, USF2, USH1C, USO1, USP1, USP11, USP19, USP20, USP21, USP24, USP29, USP3, USP30, USP31, USP32, USP35, USP36, USP39, USP41P, USP48, USP49, USP5, USP51, USP53, USP54,
USP7, UTP4, UTP6, UTRN, UVRAG, UVSSA, UXS1, VAC14, VAMP1, VAMP8, VANGL1, VARS1, VARS2, VASH2, VASP, VAT1, VAV1, VCAN, VCF1, VCP, VEGFA, VEGFB, VEZF1, VGF, VGLL4,
VIL1, VILL, VIPR1, VIPR2, VKORC1, VPS11, VPS13A, VPS16, VPS37A, VPS37B, VPS45, VPS51, VPS53, VRK3, VRTN, VSIG10, VSIG10L, VSIG8, VSIR, VSTM2A, VSTM2L, VSTM5, VSX1, VWA5B1, VWA5B2,
VWA7, VXN, WAS, WBP1, WBP11, WBP2NL, WDCP, WDHD1, WDR1, WDR13, WDR18, WDR19, WDR24, WDR25, WDR27, WDR37, WDR45B, WDR46, WDR48, WDR53, WDR81, WDR83, WDR83OS, WDR86, WDR91,
WDR97, WDTC1, WEE1, WFDC1, WFDC3, WFDC9, WFIKKN2, WHR1, WHRN, WIPF1, WIPI1, WIZ, WLS, WNK1, WNK2, WNK4, WNT1, WNT10A, WNT10B, WNT5A, WNT5B, WRAP53, WRN, WSB2, WSCD1,
WSCD2, WWC1, WWOX, WWP2, XAB2, XAGE3, XG, XIRP1, XKR6, XKR7, XPC, XPNPEP1, XPNPEP2, XPO1, XPO6, XRCC1, XRCC3, XTBD1, XXYLT1, XYLT2, YARS1, YBX1, YIF1A, YIF1B, YIPF2,
YIPF3, YJU2, YJU2B, YPEL1, YPEL2, YPEL3, YPEL4, YTHDF3, YWHAB, YWHAE, YWHAG, YWHAZ, ZACN, ZBED1, ZBED5, ZBED8L, ZBP1, ZBTB16, ZBTB17, ZBTB20, ZBTB22, ZBTB3, ZBTB34, ZBTB37, ZBTB4,
ZBTB40, ZBTB41, ZBTB43, ZBTB48, ZBTB7B, ZBTB7C, ZBTB9, ZC2HC1C, ZC3H12A, ZC3H12D, ZC3H18, ZC3H3, ZCCHC14, ZCCHC24, ZCCHC4, ZCRB1, ZCWPW1, ZDHHC1, ZDHHC13, ZDHHC14, ZDHHC18, ZDHHC19, ZDHHC24, ZDHHC3, ZDHHC5,
ZDHHC7, ZDHHC8, ZER1, ZFAND2A, ZFAND3, ZFAT, ZFC3H1, ZFHX2, ZFHX4, ZFP14, ZFP2, ZFP30, ZFP36, ZFP36L1, ZFPM2, ZFR2, ZFYVE19, ZFYVE21, ZFYVE26, ZFYVE27, ZFYVE28, ZGLP1, ZIC1, ZIC4, ZIK1,
ZKSCAN5, ZMAT4, ZMIZ2, ZMYND10, ZMYND11, ZMYND12, ZNF114, ZNF117, ZNF132, ZNF135, ZNF140, ZNF141, ZNF142, ZNF146, ZNF16, ZNF17, ZNF181, ZNF19, ZNF205, ZNF207, ZNF214, ZNF223, ZNF224, ZNF239, ZNF24,
ZNF251, ZNF253, ZNF260, ZNF274, ZNF276, ZNF281, ZNF282, ZNF283, ZNF284, ZNF304, ZNF317, ZNF320, ZNF324, ZNF331, ZNF345, ZNF384, ZNF385A, ZNF385C, ZNF395, ZNF414, ZNF415, ZNF417, ZNF419, ZNF426, ZNF43,
ZNF431, ZNF444, ZNF445, ZNF446, ZNF454, ZNF460, ZNF462, ZNF470, ZNF48, ZNF500, ZNF503, ZNF518B, ZNF521, ZNF524, ZNF526, ZNF527, ZNF528, ZNF544, ZNF546, ZNF548, ZNF557, ZNF558, ZNF565, ZNF568, ZNF569,
ZNF57, ZNF570, ZNF574, ZNF576, ZNF581, ZNF585B, ZNF587B, ZNF592, ZNF598, ZNF600, ZNF610, ZNF611, ZNF616, ZNF621, ZNF630, ZNF641, ZNF655, ZNF662, ZNF665, ZNF667, ZNF668, ZNF682, ZNF683, ZNF687, ZNF689,
ZNF691, ZNF692, ZNF697, ZNF699, ZNF7, ZNF700, ZNF706, ZNF708, ZNF709, ZNF71, ZNF710, ZNF730, ZNF738, ZNF74, ZNF740, ZNF746, ZNF750, ZNF76, ZNF763, ZNF775, ZNF776, ZNF780A, ZNF789, ZNF79, ZNF790,
ZNF791, ZNF804A, ZNF804B, ZNF814, ZNF827, ZNF829, ZNF83, ZNF831, ZNF836, ZNF841, ZNF846, ZNF850, ZNF860, ZNF865, ZNF880, ZNF99, ZNFX1, ZNHIT2, ZNHIT3, ZNRF1, ZNRF3, ZP1, ZRSR2, ZSCAN18, ZSCAN2,
ZSCAN22, ZSCAN25, ZSCAN29, ZSCAN31, ZSCAN5A, ZSCAN5B, ZSCAN9, ZSWIM3, ZSWIM4, ZSWIM7, ZSWIM8, ZSWIM9, ZYX, ZZEF1
